Organism: Mus musculus
Source: CellMarker 2.0
Tissue: Bladder mucosa
Condition: normal

Marker genes (2):
- Cd68 (CD68 antigen): experiment (PMID 33953164)
- Cd83 (CD83 antigen): experiment (PMID 33953164)

Cell type: Macrophage, Bladder mucosa
Cell Ontology: CL:0000235
Papers: Single-cell analysis reveals urothelial cell heterogeneity and regenerative cues following cyclophosphamide-induced bladder injury. Cell death & disease 2021 (PMID 33953164)
